# ELL2 (elongation factor for RNA polymerase II 2) (part 2 of 5)

Organism: Homo sapiens
Source: GTRD 20.06
Method: at least one ChIP-seq meta-cluster of the factor in the promoter, -1000 to +100 bp from the transcription start site

Bound genes, continued:
CYP46A1, CYP4V2, CYP51A1, CYP51A1-AS1, CYREN, CYRIA, CYRIB, CYSTM1, CYTH1, CYTH2, CYTH3, CZIB, CZIB-DT, D2HGDH, DAAM1, DAB1, DAB2, DAB2IP, DACT1, DAD1, DAGLA, DAGLB, DALRD3, DANCR, DAND5,
DAP, DAP-DT, DAP3, DAPK2, DAPK3, DARS1, DARS1-AS1, DARS2, DAXX, DAZAP1, DAZAP2, DBF4, DBF4B, DBI, DBIL5P, DBN1, DBNDD1, DBNDD2, DBNL, DBP, DBR1, DBT, DCAF11, DCAF12, DCAF13,
DCAF15, DCAF16, DCAF17, DCAF4, DCAF5, DCAF6, DCAF7, DCAF8, DCAKD, DCBLD1, DCBLD2, DCDC1, DCDC2B, DCLRE1A, DCLRE1B, DCP1A, DCP1B, DCP2, DCPH1, DCTD, DCTN1, DCTN3, DCTN4, DCTN5, DCUN1D1,
DCUN1D2, DCUN1D4, DCXR, DCXR-DT, DDA1, DDAH1, DDAH2, DDB1, DDB2, DDHD1, DDHD1-DT, DDI2, DDIAS, DDIT3, DDIT4, DDIT4-AS1, DDN, DDX1, DDX11L10, DDX11L17, DDX17, DDX18, DDX19A, DDX19A-DT, DDX19B,
DDX21, DDX23, DDX27, DDX31, DDX39A, DDX39B, DDX39B-AS1, DDX3X, DDX41, DDX42, DDX46, DDX47, DDX49, DDX5, DDX50, DDX51, DDX52, DDX54, DDX55, DDX6, DDX60, DEAF1, DECR2, DEDD, DEDD2,
DEF6, DEF8, DEK, DEMA1, DENND11, DENND1A, DENND1B, DENND2B, DENND3, DENND3-AS1, DENND4A, DENND4B, DENND4C, DENND5B-AS1, DENND6A, DENND6A-DT, DENR, DEPDC1, DEPDC1B, DEPDC5, DEPDC7, DEPTOR, DERA, DERL1, DERL2,
DESI1, DESI2, DET1, DEXI, DFFA, DFFB, DGAT1, DGAT2, DGAT2-DT, DGCR6L, DGCR8, DGKA, DGKD, DGKE, DGKG, DGKH, DGKQ, DGKZ, DGLUCY, DGUOK, DHCR7, DHDDS, DHFR, DHFR2, DHODH,
DHPS, DHRS1, DHRS12, DHRS13, DHRS4, DHRS4-AS1, DHRS4L1, DHRS7, DHRS7B, DHX15, DHX16, DHX29, DHX30, DHX32, DHX33, DHX34, DHX35, DHX37, DHX38, DHX40, DHX8, DIABLO, DIAPH1, DIAPH1-AS1, DIAPH2,
DIAPH3, DICER1, DICER1-AS1, DIDO1, DIMT1, DIO2, DIO3, DIO3OS, DIP2B, DIP2C, DIPK2A, DIRAS1, DIRAS2, DIRC3, DIS3, DIS3L, DIS3L2, DISC1, DISP2, DISP3, DIXDC1, DKC1, DKK1, DKK3, DKKL1,
DLD, DLEU1-AS1, DLEU2, DLG1, DLG2, DLG3, DLG4, DLG5, DLGAP1, DLGAP1-AS6, DLGAP3, DLGAP4, DLGAP4-AS1, DLGAP5, DLL1, DLL4, DLST, DLX2, DLX2-DT, DMAC2, DMAC2L, DMAP1, DMGDH, DMKN, DMRT3,
DMTF1, DMTF1-AS1, DMWD, DMXL1, DNA2, DNAAF1, DNAAF11, DNAAF19, DNAAF3, DNAAF4, DNAAF4-CCPG1, DNAAF5, DNAAF6, DNAAF9, DNAH10, DNAH11, DNAH12, DNAH2, DNAH6, DNAH7, DNAI1, DNAI7, DNAJA1, DNAJA2, DNAJA2-DT,
DNAJA3, DNAJB1, DNAJB11, DNAJB12, DNAJB13, DNAJB14, DNAJB2, DNAJB4, DNAJB5, DNAJB5-DT, DNAJB6, DNAJB6P6, DNAJC1, DNAJC10, DNAJC11, DNAJC13, DNAJC14, DNAJC16, DNAJC18, DNAJC19, DNAJC2, DNAJC21, DNAJC22, DNAJC24, DNAJC25,
DNAJC25-GNG10, DNAJC27, DNAJC27-AS1, DNAJC28, DNAJC3, DNAJC3-DT, DNAJC30, DNAJC6, DNAJC7, DNAJC8, DNAJC9-AS1, DNAL1, DNAL4, DNER, DNLZ, DNM1, DNM1L, DNM2, DNMBP, DNMT1, DNMT3A, DNPEP, DNPEP-AS1, DNPH1, DNTTIP1,
DNTTIP2, DOC2A, DOCK10, DOCK11, DOCK3, DOCK5, DOCK7, DOCK7-DT, DOCK8, DOCK9, DOHH, DOK1, DOLK, DOLPP1, DONSON, DOP1A, DOT1L, DOT1L-AS1, DPAGT1, DPCD, DPEP1, DPF1, DPF2, DPH1, DPH3,
DPH5, DPH5-DT, DPH6, DPH6-DT, DPH7, DPM1, DPM3, DPP3, DPP4, DPP8, DPP9, DPY19L1, DPY19L2, DPY19L2P2, DPY19L2P3, DPY19L3, DPY19L4, DPY30, DPYSL3, DPYSL4, DR1, DRAM1, DRAM2, DRAP1, DRC1,
DRC10, DRC3, DRC4, DRC8, DRC9, DRD1, DRD2, DRG1, DRG2, DROSHA, DSC2, DSCAML1, DSCC1, DSEL-AS1, DSG2, DSN1, DST, DSTN, DSTYK, DTD1, DTD2, DTL, DTNA, DTNB, DTWD1,
DTWD2, DTX3L, DTX4, DTYMK, DUBR, DUS1L, DUS2, DUS3L, DUS4L, DUSP1, DUSP11, DUSP12, DUSP14, DUSP16, DUSP18, DUSP2, DUSP22, DUSP23, DUSP28, DUSP4, DUSP5, DUSP6, DUSP8, DUT, DUT-AS1,
DVL1, DVL2, DVL3, DXO, DYM, DYNC1H1, DYNC1I2, DYNC1LI1, DYNC1LI2, DYNC1LI2-DT, DYNC2H1, DYNC2I1, DYNC2I2, DYNC2LI1, DYNLL1, DYNLL2, DYNLL2-DT, DYNLRB1, DYNLRB2, DYNLT2, DYNLT2B, DYNLT3, DYRK1A, DYRK1B, DYRK2,
DYRK3, DYRK4, DZANK1, DZIP1, DZIP3, E2F1, E2F2, E2F3, E2F4, E2F5, E2F6, E2F7, E4F1, EAF1, EAF2, EAPP, EARS2, EBAG9, EBF1, EBF4, EBNA1BP2, ECD, ECE2, ECEL1, ECH1,
ECHDC1, ECHDC2, ECHS1, ECI1, ECI2, ECI2-DT, ECSIT, EDAR, EDC3, EDC4, EDEM1, EDF1, EDN1, EDRF1, EDRF1-DT, EEA1, EED, EEF1A1, EEF1A1P23, EEF1AKMT3, EEF1B2, EEF1D, EEF1E1, EEF2, EEF2K,
EEFSEC, EEIG1, EEIG2, EEPD1, EFCAB10, EFCAB11, EFCAB12, EFCAB13, EFCAB6, EFCAB6-DT, EFCAB7, EFHB, EFHC1, EFHD1, EFL1, EFNA3, EFNB2, EFNB3, EFTUD2, EGFLAM-AS5, EGLN2, EGLN3, EGR1, EGR2, EGR3,
EGR4, EHBP1L1, EHD1, EHD2, EHD3, EHD4, EHHADH, EHMT1, EHMT2, EI24, EID1, EID2, EID2B, EIF1, EIF1AD, EIF1AX, EIF1B, EIF2A, EIF2AK1, EIF2AK2, EIF2AK3, EIF2AK3-DT, EIF2AK4, EIF2B1, EIF2B2,
EIF2B3, EIF2B4, EIF2B5, EIF2D, EIF2S1, EIF2S2, EIF2S3, EIF3A, EIF3B, EIF3D, EIF3E, EIF3F, EIF3G, EIF3H, EIF3I, EIF3K, EIF3L, EIF3M, EIF4A1, EIF4A2, EIF4A3, EIF4B, EIF4E1B, EIF4E2, EIF4EBP1,
EIF4EBP3, EIF4ENIF1, EIF4G1, EIF4G2, EIF4H, EIF5, EIF5A, EIF5A2, EIF5B, EIF6, ELAC1, ELAC2, ELAPOR1, ELAPOR2, ELAVL1, ELAVL2, ELF1, ELF2, ELF3, ELFN2, ELK1, ELK3, ELK4, ELL2, ELL3,
ELMO2, ELMO3, ELMOD1, ELMOD2, ELMOD3, ELOA, ELOA-AS1, ELOB, ELOVL1, ELOVL2, ELOVL2-AS1, ELP1, ELP2, ELP4, ELP5, ELP6, EMB, EMBP1, EMC1, EMC1-AS1, EMC10, EMC2, EMC3, EMC4, EMC6,
EMC7, EMC9, EMD, EME1, EME2, EMG1, EMG1-1, EMILIN3, EML1, EML2, EML2-AS1, EML3, EML5, EML6, EMP1, EMSY, EMSY-DT, EMX1, EMX2, EMX2OS, EN1, ENAH, ENC1, ENDOD1, ENDOG,
ENDOV, ENGASE, ENHO, ENKD1, ENKUR, ENO1, ENO1-AS1, ENO2, ENO3, ENOX1, ENOX2, ENPP1, ENPP3, ENPP4, ENSA, ENSG00000004866, ENSG00000063587, ENSG00000064489, ENSG00000100101, ENSG00000105793, ENSG00000105889, ENSG00000111780, ENSG00000111850, ENSG00000112541, ENSG00000115239,
ENSG00000116957, ENSG00000120341, ENSG00000120709, ENSG00000124224, ENSG00000124593, ENSG00000130703, ENSG00000133961, ENSG00000139323, ENSG00000140650, ENSG00000141858, ENSG00000141979, ENSG00000142539, ENSG00000144455, ENSG00000144785, ENSG00000145075, ENSG00000145391, ENSG00000145979, ENSG00000148362, ENSG00000151067, ENSG00000152926, ENSG00000154874, ENSG00000156273, ENSG00000157306, ENSG00000158169, ENSG00000159216,
ENSG00000159239, ENSG00000163156, ENSG00000164053, ENSG00000165121, ENSG00000166272, ENSG00000166848, ENSG00000167774, ENSG00000167807, ENSG00000168852, ENSG00000169084, ENSG00000169093, ENSG00000170919, ENSG00000171714, ENSG00000172014, ENSG00000173366, ENSG00000174840, ENSG00000175170, ENSG00000176222, ENSG00000176700, ENSG00000176912, ENSG00000177337, ENSG00000177738, ENSG00000177822, ENSG00000178458, ENSG00000178882,
ENSG00000179101, ENSG00000180071, ENSG00000180221, ENSG00000180385, ENSG00000181222, ENSG00000183308, ENSG00000184220, ENSG00000186301, ENSG00000186369, ENSG00000186448, ENSG00000188002, ENSG00000188280, ENSG00000188459, ENSG00000189002, ENSG00000196096, ENSG00000196295, ENSG00000196605, ENSG00000196741, ENSG00000196826, ENSG00000196951, ENSG00000197182, ENSG00000197536, ENSG00000197912, ENSG00000197943, ENSG00000198106,
ENSG00000198211, ENSG00000198948, ENSG00000200084, ENSG00000203321, ENSG00000203441, ENSG00000203546, ENSG00000203709, ENSG00000203761, ENSG00000203804, ENSG00000204055, ENSG00000204060, ENSG00000204685, ENSG00000204709, ENSG00000204860, ENSG00000204894, ENSG00000205534, ENSG00000205794, ENSG00000206120, ENSG00000206145, ENSG00000206417, ENSG00000206549, ENSG00000206828, ENSG00000212127, ENSG00000212978, ENSG00000213159,
ENSG00000213160, ENSG00000213888, ENSG00000213904, ENSG00000214266, ENSG00000214330, ENSG00000214347, ENSG00000214999, ENSG00000215067, ENSG00000215154, ENSG00000215158, ENSG00000215440, ENSG00000215447, ENSG00000215464, ENSG00000215785, ENSG00000215790, ENSG00000215878, ENSG00000216621, ENSG00000216775, ENSG00000217801, ENSG00000218902, ENSG00000219891, ENSG00000220347, ENSG00000220804, ENSG00000221031, ENSG00000221990,
ENSG00000223473, ENSG00000223495, ENSG00000223508, ENSG00000223635, ENSG00000223725, ENSG00000223734, ENSG00000223745, ENSG00000223768, ENSG00000223797, ENSG00000223799, ENSG00000223935, ENSG00000224032, ENSG00000224043, ENSG00000224086, ENSG00000224157, ENSG00000224311, ENSG00000224321, ENSG00000224418, ENSG00000224505, ENSG00000224579, ENSG00000224647, ENSG00000224786, ENSG00000225039, ENSG00000225138, ENSG00000225173,
ENSG00000225205, ENSG00000225264, ENSG00000225398, ENSG00000225407, ENSG00000225422, ENSG00000225446, ENSG00000225506, ENSG00000225511, ENSG00000225513, ENSG00000225727, ENSG00000225760, ENSG00000225806, ENSG00000225880, ENSG00000225914, ENSG00000225969, ENSG00000225981, ENSG00000226200, ENSG00000226239, ENSG00000226419, ENSG00000226435, ENSG00000226465, ENSG00000226510, ENSG00000226558, ENSG00000226747, ENSG00000226767,
ENSG00000226803, ENSG00000226853, ENSG00000226864, ENSG00000226881, ENSG00000226886, ENSG00000226954, ENSG00000227014, ENSG00000227036, ENSG00000227141, ENSG00000227438, ENSG00000227492, ENSG00000227540, ENSG00000227543, ENSG00000227634, ENSG00000227775, ENSG00000227790, ENSG00000227799, ENSG00000227910, ENSG00000227959, ENSG00000228043, ENSG00000228175, ENSG00000228201, ENSG00000228265, ENSG00000228274, ENSG00000228288,
ENSG00000228293, ENSG00000228323, ENSG00000228327, ENSG00000228393, ENSG00000228404, ENSG00000228432, ENSG00000228616, ENSG00000228624, ENSG00000228737, ENSG00000228782, ENSG00000228791, ENSG00000228839, ENSG00000228956, ENSG00000229345, ENSG00000229388, ENSG00000229421, ENSG00000229539, ENSG00000229666, ENSG00000229715, ENSG00000229766, ENSG00000229862, ENSG00000229931, ENSG00000229947, ENSG00000230021, ENSG00000230084,
ENSG00000230091, ENSG00000230161, ENSG00000230310, ENSG00000230337, ENSG00000230438, ENSG00000230530, ENSG00000230558, ENSG00000230618, ENSG00000230641, ENSG00000230658, ENSG00000230832, ENSG00000230866, ENSG00000230955, ENSG00000231154, ENSG00000231170, ENSG00000231188, ENSG00000231294, ENSG00000231304, ENSG00000231417, ENSG00000231441, ENSG00000231566, ENSG00000231584, ENSG00000231770, ENSG00000231802, ENSG00000231840,
ENSG00000231856, ENSG00000231881, ENSG00000231909, ENSG00000231920, ENSG00000231933, ENSG00000231991, ENSG00000232044, ENSG00000232098, ENSG00000232104, ENSG00000232298, ENSG00000232412, ENSG00000232445, ENSG00000232504, ENSG00000232789, ENSG00000232903, ENSG00000233058, ENSG00000233225, ENSG00000233352, ENSG00000233396, ENSG00000233483, ENSG00000233509, ENSG00000233529, ENSG00000233723, ENSG00000233797, ENSG00000233825,
ENSG00000233871, ENSG00000233937, ENSG00000234076, ENSG00000234233, ENSG00000234279, ENSG00000234350, ENSG00000234476, ENSG00000234494, ENSG00000234678, ENSG00000234685, ENSG00000234688, ENSG00000234695, ENSG00000234784, ENSG00000234789, ENSG00000234816, ENSG00000235010, ENSG00000235021, ENSG00000235035, ENSG00000235042, ENSG00000235079, ENSG00000235108, ENSG00000235151, ENSG00000235159, ENSG00000235214, ENSG00000235237,
ENSG00000235280, ENSG00000235354, ENSG00000235424, ENSG00000235636, ENSG00000235786, ENSG00000235790, ENSG00000235861, ENSG00000235910, ENSG00000235944, ENSG00000236021, ENSG00000236153, ENSG00000236200, ENSG00000236269, ENSG00000236307, ENSG00000236333, ENSG00000236352, ENSG00000236514, ENSG00000236519, ENSG00000236617, ENSG00000236751, ENSG00000236816, ENSG00000237004, ENSG00000237054, ENSG00000237092, ENSG00000237126,
ENSG00000237265, ENSG00000237279, ENSG00000237436, ENSG00000237517, ENSG00000237753, ENSG00000237879, ENSG00000237945, ENSG00000238058, ENSG00000238123, ENSG00000238166, ENSG00000238221, ENSG00000238279, ENSG00000238290, ENSG00000239445, ENSG00000239523, ENSG00000239911, ENSG00000239944, ENSG00000239969, ENSG00000239985, ENSG00000240006, ENSG00000240429, ENSG00000240777, ENSG00000240790, ENSG00000240875, ENSG00000242073,
ENSG00000242242, ENSG00000242337, ENSG00000242759, ENSG00000242791, ENSG00000243024, ENSG00000243501, ENSG00000244036, ENSG00000244422, ENSG00000244513, ENSG00000244573, ENSG00000244619, ENSG00000244627, ENSG00000244723, ENSG00000244879, ENSG00000245059, ENSG00000245322, ENSG00000245330, ENSG00000245526, ENSG00000245552, ENSG00000245694, ENSG00000245750, ENSG00000245904, ENSG00000245910, ENSG00000245958, ENSG00000246250,
ENSG00000246263, ENSG00000246448, ENSG00000246560, ENSG00000246889, ENSG00000247199, ENSG00000247324, ENSG00000247699, ENSG00000247735, ENSG00000248101, ENSG00000248121, ENSG00000248275, ENSG00000248503, ENSG00000248587, ENSG00000248925, ENSG00000248993, ENSG00000249085, ENSG00000249332, ENSG00000249421, ENSG00000249494, ENSG00000249572, ENSG00000249599, ENSG00000249650, ENSG00000249673, ENSG00000249738, ENSG00000249740,
ENSG00000249898, ENSG00000249996, ENSG00000250061, ENSG00000250159, ENSG00000250222, ENSG00000250264, ENSG00000250299, ENSG00000250343, ENSG00000250344, ENSG00000250349, ENSG00000250432, ENSG00000250600, ENSG00000250629, ENSG00000250634, ENSG00000250644, ENSG00000250705, ENSG00000250938, ENSG00000250966, ENSG00000251003, ENSG00000251015, ENSG00000251131, ENSG00000251151, ENSG00000251161, ENSG00000251298, ENSG00000251322,
ENSG00000251357, ENSG00000251396, ENSG00000251405, ENSG00000251445, ENSG00000251461, ENSG00000251569, ENSG00000251670, ENSG00000252211, ENSG00000253100, ENSG00000253320, ENSG00000253330, ENSG00000253379, ENSG00000253395, ENSG00000253445, ENSG00000253477, ENSG00000253549, ENSG00000253582, ENSG00000253603, ENSG00000253720, ENSG00000253819, ENSG00000253865, ENSG00000253917, ENSG00000253981, ENSG00000254333, ENSG00000254363,
ENSG00000254427, ENSG00000254483, ENSG00000254553, ENSG00000254554, ENSG00000254610, ENSG00000254635, ENSG00000254670, ENSG00000254678, ENSG00000254692, ENSG00000254699, ENSG00000254706, ENSG00000254732, ENSG00000254762, ENSG00000254779, ENSG00000254780, ENSG00000254791, ENSG00000254854, ENSG00000254860, ENSG00000254929, ENSG00000255045, ENSG00000255050, ENSG00000255054, ENSG00000255073, ENSG00000255093, ENSG00000255104,
ENSG00000255136, ENSG00000255139, ENSG00000255145, ENSG00000255198, ENSG00000255234, ENSG00000255236, ENSG00000255254, ENSG00000255267, ENSG00000255339, ENSG00000255432, ENSG00000255507, ENSG00000255508, ENSG00000255513, ENSG00000255517, ENSG00000255568, ENSG00000255663, ENSG00000255835, ENSG00000255872, ENSG00000255921, ENSG00000255966, ENSG00000255992, ENSG00000256028, ENSG00000256100, ENSG00000256206, ENSG00000256377,
ENSG00000256407, ENSG00000256500, ENSG00000256514, ENSG00000256566, ENSG00000256591, ENSG00000256632, ENSG00000256646, ENSG00000256810, ENSG00000256825, ENSG00000256837, ENSG00000256861, ENSG00000256879, ENSG00000256925, ENSG00000256966, ENSG00000257052, ENSG00000257129, ENSG00000257135, ENSG00000257155, ENSG00000257252, ENSG00000257303, ENSG00000257379, ENSG00000257433, ENSG00000257489, ENSG00000257520, ENSG00000257545,
ENSG00000257718, ENSG00000257800, ENSG00000257830, ENSG00000257921, ENSG00000258017, ENSG00000258048, ENSG00000258072, ENSG00000258101, ENSG00000258179, ENSG00000258186, ENSG00000258230, ENSG00000258285, ENSG00000258311, ENSG00000258325, ENSG00000258380, ENSG00000258384, ENSG00000258404, ENSG00000258425, ENSG00000258457, ENSG00000258465, ENSG00000258503, ENSG00000258507, ENSG00000258569, ENSG00000258570, ENSG00000258653,
ENSG00000258655, ENSG00000258658, ENSG00000258665, ENSG00000258674, ENSG00000258677, ENSG00000258691, ENSG00000258704, ENSG00000258728, ENSG00000258752, ENSG00000258754, ENSG00000258777, ENSG00000258790, ENSG00000258881, ENSG00000258924, ENSG00000258957, ENSG00000258999, ENSG00000259053, ENSG00000259054, ENSG00000259060, ENSG00000259066, ENSG00000259132, ENSG00000259164, ENSG00000259171, ENSG00000259215, ENSG00000259251,
ENSG00000259316, ENSG00000259319, ENSG00000259338, ENSG00000259347, ENSG00000259424, ENSG00000259467, ENSG00000259522, ENSG00000259577, ENSG00000259595, ENSG00000259621, ENSG00000259685, ENSG00000259687, ENSG00000259784, ENSG00000259788, ENSG00000259826, ENSG00000259827, ENSG00000259843, ENSG00000259867, ENSG00000259869, ENSG00000259943, ENSG00000260000, ENSG00000260018, ENSG00000260081, ENSG00000260093, ENSG00000260101,
ENSG00000260148, ENSG00000260170, ENSG00000260213, ENSG00000260219, ENSG00000260233, ENSG00000260274, ENSG00000260281, ENSG00000260285, ENSG00000260338, ENSG00000260342, ENSG00000260352, ENSG00000260430, ENSG00000260493, ENSG00000260498, ENSG00000260519, ENSG00000260526, ENSG00000260537, ENSG00000260565, ENSG00000260572, ENSG00000260584, ENSG00000260608, ENSG00000260641, ENSG00000260657, ENSG00000260669, ENSG00000260702,
ENSG00000260729, ENSG00000260735, ENSG00000260742, ENSG00000260774, ENSG00000260778, ENSG00000260806, ENSG00000260874, ENSG00000260908, ENSG00000260927, ENSG00000260976, ENSG00000260992, ENSG00000261002, ENSG00000261029, ENSG00000261067, ENSG00000261071, ENSG00000261147, ENSG00000261202, ENSG00000261220, ENSG00000261227, ENSG00000261242, ENSG00000261420, ENSG00000261423, ENSG00000261427, ENSG00000261431, ENSG00000261459,
ENSG00000261485, ENSG00000261487, ENSG00000261514, ENSG00000261522, ENSG00000261553, ENSG00000261575, ENSG00000261717, ENSG00000261727, ENSG00000261832, ENSG00000261886, ENSG00000262001, ENSG00000262099, ENSG00000262304, ENSG00000262633, ENSG00000262660, ENSG00000262681, ENSG00000262728, ENSG00000262879, ENSG00000263020, ENSG00000263212, ENSG00000263293, ENSG00000263307, ENSG00000263370, ENSG00000263620, ENSG00000263809,
ENSG00000263884, ENSG00000263917, ENSG00000263934, ENSG00000264070, ENSG00000264187, ENSG00000264300, ENSG00000264488, ENSG00000264538, ENSG00000264545, ENSG00000264589, ENSG00000264772, ENSG00000264845, ENSG00000264920, ENSG00000265179, ENSG00000265257, ENSG00000265313, ENSG00000265342, ENSG00000265451, ENSG00000265574, ENSG00000265690, ENSG00000265818, ENSG00000265888, ENSG00000265897, ENSG00000266149, ENSG00000266202,
ENSG00000266441, ENSG00000266824, ENSG00000266904, ENSG00000266959, ENSG00000267001, ENSG00000267059, ENSG00000267110, ENSG00000267140, ENSG00000267147, ENSG00000267174, ENSG00000267191, ENSG00000267261, ENSG00000267265, ENSG00000267278, ENSG00000267280, ENSG00000267282, ENSG00000267314, ENSG00000267321, ENSG00000267335, ENSG00000267360, ENSG00000267395, ENSG00000267396, ENSG00000267416, ENSG00000267422, ENSG00000267436,
ENSG00000267446, ENSG00000267475, ENSG00000267519, ENSG00000267598, ENSG00000267629, ENSG00000267740, ENSG00000267750, ENSG00000267751, ENSG00000267760, ENSG00000267852, ENSG00000267986, ENSG00000268061, ENSG00000268107, ENSG00000268173, ENSG00000268186, ENSG00000268230, ENSG00000268400, ENSG00000268643, ENSG00000268750, ENSG00000268784, ENSG00000268790, ENSG00000268858, ENSG00000269038, ENSG00000269139, ENSG00000269307,
ENSG00000269352, ENSG00000269388, ENSG00000269476, ENSG00000269514, ENSG00000269533, ENSG00000269590, ENSG00000269646, ENSG00000269859, ENSG00000269961, ENSG00000270024, ENSG00000270084, ENSG00000270136, ENSG00000270177, ENSG00000270299, ENSG00000270316, ENSG00000270435, ENSG00000270504, ENSG00000270607, ENSG00000270673, ENSG00000270691, ENSG00000270775, ENSG00000270856, ENSG00000270876, ENSG00000270982, ENSG00000271002,
ENSG00000271040, ENSG00000271099, ENSG00000271119, ENSG00000271192, ENSG00000271200, ENSG00000271361, ENSG00000271369, ENSG00000271380, ENSG00000271443, ENSG00000271576, ENSG00000271707, ENSG00000271784, ENSG00000271853, ENSG00000271857, ENSG00000271888, ENSG00000271991, ENSG00000272057, ENSG00000272081, ENSG00000272086, ENSG00000272104, ENSG00000272145, ENSG00000272146, ENSG00000272162, ENSG00000272172, ENSG00000272192,
ENSG00000272195, ENSG00000272205, ENSG00000272273, ENSG00000272277, ENSG00000272384, ENSG00000272410, ENSG00000272438, ENSG00000272459, ENSG00000272524, ENSG00000272525, ENSG00000272556, ENSG00000272562, ENSG00000272617, ENSG00000272645, ENSG00000272647, ENSG00000272657, ENSG00000272662, ENSG00000272663, ENSG00000272677, ENSG00000272679, ENSG00000272693, ENSG00000272710, ENSG00000272721, ENSG00000272741, ENSG00000272752,
ENSG00000272762, ENSG00000272772, ENSG00000272822, ENSG00000272853, ENSG00000272869, ENSG00000272888, ENSG00000272894, ENSG00000272916, ENSG00000272921, ENSG00000272933, ENSG00000272980, ENSG00000272994, ENSG00000273004, ENSG00000273049, ENSG00000273084, ENSG00000273129, ENSG00000273154, ENSG00000273155, ENSG00000273179, ENSG00000273189, ENSG00000273217, ENSG00000273269, ENSG00000273345, ENSG00000273432, ENSG00000273537,
ENSG00000273674, ENSG00000273734, ENSG00000273784, ENSG00000273796, ENSG00000273908, ENSG00000274269, ENSG00000274430, ENSG00000274605, ENSG00000274760, ENSG00000274798, ENSG00000275038, ENSG00000275130, ENSG00000275294, ENSG00000275646, ENSG00000275674, ENSG00000275948, ENSG00000276087, ENSG00000276107, ENSG00000276141, ENSG00000276302, ENSG00000276528, ENSG00000276784, ENSG00000276805, ENSG00000276991, ENSG00000277072,
ENSG00000277108, ENSG00000277119, ENSG00000277142, ENSG00000277427, ENSG00000277444, ENSG00000277460, ENSG00000277502, ENSG00000277511, ENSG00000277524, ENSG00000277599, ENSG00000277602, ENSG00000277782, ENSG00000277830, ENSG00000277867, ENSG00000277967, ENSG00000278013, ENSG00000278050, ENSG00000278077, ENSG00000278144, ENSG00000278217, ENSG00000278952, ENSG00000278957, ENSG00000278966, ENSG00000279010, ENSG00000279014,
ENSG00000279048, ENSG00000279069, ENSG00000279075, ENSG00000279086, ENSG00000279123, ENSG00000279140, ENSG00000279198, ENSG00000279227, ENSG00000279257, ENSG00000279283, ENSG00000279306, ENSG00000279329, ENSG00000279340, ENSG00000279362, ENSG00000279363, ENSG00000279393, ENSG00000279407, ENSG00000279422, ENSG00000279446, ENSG00000279455, ENSG00000279491, ENSG00000279576, ENSG00000279584, ENSG00000279602, ENSG00000279608,
ENSG00000279613, ENSG00000279660, ENSG00000279691, ENSG00000279692, ENSG00000279708, ENSG00000279742, ENSG00000279753, ENSG00000279781, ENSG00000279799, ENSG00000279840, ENSG00000279865, ENSG00000279879, ENSG00000279886, ENSG00000279901, ENSG00000279988, ENSG00000280032, ENSG00000280040, ENSG00000280046, ENSG00000280129, ENSG00000280132, ENSG00000280161, ENSG00000280177, ENSG00000280186, ENSG00000280187, ENSG00000280233,
ENSG00000280277, ENSG00000280303, ENSG00000280331, ENSG00000280367, ENSG00000280417, ENSG00000280426, ENSG00000280440, ENSG00000280607, ENSG00000280717, ENSG00000280734, ENSG00000280890, ENSG00000280893, ENSG00000280916, ENSG00000280987, ENSG00000281010, ENSG00000281311, ENSG00000281348, ENSG00000281620, ENSG00000282527, ENSG00000282682, ENSG00000282827, ENSG00000282836, ENSG00000282988, ENSG00000283010, ENSG00000283142
